GTPase activating protein binding
Caenorhabditis elegans, Gene Ontology annotations

Binding to a GTPase activating protein.

Identifier: GO:0032794
Synonyms: GAP binding
Parent terms: is a protein binding
Aspect: molecular function
Evidence codes: IBA biological aspect of ancestor; IPI physical interaction; ISS sequence or structural similarity

Genes annotated directly (11):
- apa-2 (AP-2 complex subunit alpha): enables, IPI with rme-6 PMID:15895077
- crml-1 (CARMIL pleckstrin homology domain-containing protein): enables, IPI with unc-73 PMID:19244282
- kbrl-1 (NF-kappa-B inhibitor-interacting Ras-like protein): enables, IBA
- mpz-1 (PDZ domain-containing protein): enables, IPI with rhgf-2 PMID:22363657
- rab-10 (Ras-related protein Rab-10): enables, IPI with cnt-1 PMID:22869721
- rab-35 (Ras-related protein Rab-35): enables, IPI with cnt-1 PMID:22869721
- rab-5 (small monomeric GTPase): enables, IPI with rme-6 PMID:15895077
- rab-8 (Ras-related protein Rab-8A): enables, IPI with cnt-1 PMID:22869721
- rabn-5 (FYVE-type domain-containing protein): enables, IPI with rabx-5 PMID:15895077
- rho-1 (Ras-like GTP-binding protein rhoA): enables, IPI with rhgf-2 PMID:22363657
- rme-6 (Receptor-mediated endocytosis protein 6): enables, ISS
